Organism: Homo sapiens
Source: Harmonizome dataset ChEA Transcription Factor Binding Site Profiles
Set type: transcription factor binding site profile
Association: gene-transcription factor binding site profile associations from low-throughput or high-throughput transcription factor functional studies
Measurement: association by data aggregation

Genes (2114):
RHOJ, PLCG1, YBX3, LINC02860, FUNDC2, KLF10, CEP95, GPX8, TUBB1, H1-4, POLR2M, MAFF, ZGRF1, TM9SF3, KLHL9, TAP2, FBXO48, RPS13, SNAR-A4, PIP5KL1, NFRKB, VPS52, SULF2, TIMCC, ZNF691,
PYGB, DKK1, CASC3, SNORD114-18, SCLT1, LRIF1, LOC100131257, GEM, GAB3, PRICKLE1, MACC1, ZMAT1, OGT, FADD, SPTAN1, HDAC1, CENPVL1, CSTF1, SFTA1P, RNF122, IARS1, LRRC25, COL6A2, RPS6KA2, DUSP5,
MAVS, GSDMA, C3AR1, PWWP2A, PCDHGB1, PLPP6, SOX9, POLR3E, HEXIM2, TFE3, DCLRE1B, DNAJB11, SNAR-A8, RTL9, DNAJB14, SNORA24, HERC5, G2E3, PARG, ZNF250, PLK2, COQ5, NCOR1, CHRNA9, ATOX1,
TRAPPC14, TBXAS1, SNAR-A6, ALG13, ST3GAL4, KPNA4, LASP1, BRD4, RPL23AP7, PPIG, CYCS, NNMT, ASNS, FSCN1, SLC25A45, FGB, SPATA4, CCDC9, LYPD1, TMSB4XP8, DDX5, ASIP, PCDHGA9, LIAS, KRT16,
SFRP4, CSTA, ADRA1D, AREG, LINC01551, DXO, DMAC2, MED20, BEST3, IDO1, GOSR2, AXL, RARA, IL13RA2, ANG, CAPZB, AMIGO2, GAS5, STARD13, POLR2J3, NIPAL4, RCN1, VAT1, MXD1, SNHG6,
KRTAP21-3, TSFM, LSS, ZNF706, XPC, CNKSR3, MIR583, FBXO31, VTRNA1-1, THSD1P1, HSD17B7P2, INHBA, CMC4, TGM4, NSUN5P1, H3C14, TLR4, CCDC80, SUMF2, KNTC1, NDST1, MRPS23, CASP3, WDR43, TMEM205,
HSPA5, PPP2R1B, RUSC1-AS1, KLHL12, ILF2, MLLT11, PLA2G4C, HNMT, EHD4, LOC100131496, H3-3B, SGCA, CAPZA2, HSPB8, H4C15, TOMM7, ODAD4, MCTS1, INPP5B, PCDHGA12, RAB11A, SCARNA13, MFN2, HAT1, EPDR1,
H1-2, MIR484, TMPRSS11D, BLZF1, DNAJB2, CSRP1, ANKRD1, PMS2P1, SCAF4, STAG3L3, NOS1AP, RBKS, FAM138F, UACA, SPRED2, TAF15, CFAP58, CEBPG, MTMR2, RPL12, IFNB1, SPRY1, GSTM5, PIWIL2, KRT80,
PGS1, SBDSP1, DLG5, NGLY1, SAV1, DNAJB5, TMEM39A, SERPINB8, C10orf95, HCG27, H4C14, SEC61B, CAV2, AQP7P2, ITPKA, SNAR-A13, TTC8, DENND2A, SLC35A5, MTMR9LP, TTPA, PPP1R2, FAM120C, KLRK1, RFX8,
TUBB, NAA16, EEF1A1, RTN3, ENSA, PSMA1, SCARNA27, CCDC90B, PACS1, COXFA4L2, SNAR-A5, SLC50A1, SLC67A1-AS, EVC2, PCNA, QSOX1, TCEAL7, HSPB3, POP4, COX18, C7orf57, CKS2, TRMT9B, RAB32, EFNB2,
FBXO38, RSRP1, PPRC1, RPS15AP10, IQSEC1, MIS18A, WIPI2, RNU12, FBLIM1, TREX1, PSIP1, SNAI1, TRIM25, PIPOX, TMEM223, PGLS, WDR25, ADTRP, EPB41L4A-AS1, SERPINB6, TMSB4X, PDZK1, CCNB1IP1, ADAMTS1, PEF1,
LOC646999, AKIRIN2, TARS1, RSAD1, ELOVL6, PIP5K1A, ZBTB18, TMEM167A, FAM138A, RPL24, PDLIM4, LOC285627, RXRA, H3C15, SNAR-B1, RRAGA, ABCC3, LRRCC1, PCDHGA11, CPS1, PACSIN2, SLC9A8, WIPF2, RGP1, UBAP1,
OCIAD2, F2RL2, RAB7A, B4GALT1, PTCH1, PSMD8, LINC00114, EXTL3, GEMIN8, CD59, H4C3, DUSP10, PCDHGB3, PIM1, PHF12, CCNG2, YOD1, KCNN4, FLRT3, TTC1, LOC253573, NFKBIZ, COL18A1-AS1, TACC3, C11orf91,
LDLR, FAM20B, HAX1, ST7L, PFDN2, HPD, GOT1, MCL1, ZC3HC1, TLCD1, TTC7A, APC, GALNT2, GPER1, CLIP2, DIP2A, EIF4G1, SMAGP, PTP4A2, RLF, ANXA5, SRP14, MSANTD3, RABL2B, CALM2,
CALM1, MIR298, PCDHGB4, TM2D1, GBP2, HRCT1, S100A10, TBCCD1, TRMT10A, PLA2G2D, ARHGEF39, C12orf57, STC2, PTTG1, MAPK1IP1L, H2BC17, SH2B3, IFFO2, PRPF40B, ELL, CKLF, DHCR24, ZEB2, CTNNBIP1, ZNF750,
GARIN2, H2BC15, UCHL5, HINT2, CCK, EDNRA, PKD2L1, C4orf33, SETD7, GET1, CLCN6, LPIN1, HSD17B8, SORL1, PLIN2, SYF2, RPPH1, MATCAP2, ADAR, NEDD9, PLEKHG5, STAT2, EFTUD2, GSG1, HNRNPA1L2,
B3GNT5, NEK6, PIK3R3, NR2F1, RPN2, RBP1, TIGD4, PRDX5, PMCH, TMEM41B, SPAG4, LOC642361, BTG1, CLCF1, TGFBI, H2BC11, PEA15, RPL27, SHC1, RNASE8, COL7A1, NOLC1, RPL21P28, SACM1L, IFIT2,
NDE1, RIMS1, MRPS18A, NSA2, FAM138D, RNF6, APTX, PCDHGB7, MIR663A, CLDND1, H4C5, LAMP2, ECE1, ANXA2R, STRIP1, MAP3K14, UNK, HDAC5, ABCC1, H2AC18, LCMT1, RPL36AL, TUBA4B, TPCN1, LOC729970,
ASB11, DENND4A, TAGLN2, H2AC20, GLIS1, RND2, MINAR1, ATP1A1, CREM, NPTX2, PIGV, SNORD93, NEAT1, ACOX3, GHITM, B3GNT1, PTPRE, CMPK1, LUZP6, DDX27, NSFL1C, TRAPPC3, SREBF2, SERPINE1, PBDC1,
SLC67A1, SNORA21, LMNTD1, ADGRF2P, CHCHD2, SNAR-C2, SYTL2, H2BC4, B3GALNT1, MYLK2, CHD8, HSPG2, MOCS3, ZCCHC8, SENP2, UBQLN2, ZNF321P, MTRR, SYN2, HMGA1, AMOTL2, IFIT3, C6orf141, LOC100129316, ORC2,
ADAMTS15, TLN1, MMP12, FN1, SNORD10, GPT2, CDK11A, P2RY13, H2AC15, MYL2, RPL35A, PDAP1, GNRHR, APOL2, PCNP, POMT2, HTR4, BORCS7, ZBTB10, PRPF38A, ING4, HERPUD1, HNF4A, FAM138E, GABARAPL1,
PMS2P5, RNF20, APOLD1, PLXDC1, CDKN2C, RAB11FIP1, C6orf52, MRPS24, CTH, DMTF1, SNORA15, LINC00303, ARSL, MIR663B, ALG1L1P, H2BC5, CHCHD7, NBPF15, FIBIN, RGS3, EPS15, POLDIP3, RO60, ASB16-AS1, ATP1B1,
RALGDS, MIR320B2, MBP, ARL4A, HNRNPA1P10, ABL1, SLC1A5, PAQR8, RGS2, PPP1R10, ZBED11, TRUB1, CGN, SLC2A1, OLMALINC, OXSR1, C9orf43, TSPAN31, MBNL2, MED15, SLC1A3, RBM38, GRPEL2, S100A5, MAP1LC3B,
RIN1, UPK3BL1, YTHDF1, SPRY4, USPL1, SRFBP1, RNASE4, RBFOX2, KLRC2, SYNPO2, HEPHL1, AQP7P1, BTF3L4, ARL14, ISL2, PLAT, CORO2B, ADCY9, KLHL40, PPP1R15A, MRPS7, OPN3, GMCL2, ITPKB, LARS1,
MYEOV, ATOSB, TOGARAM1, SCAND1, SNORA71A, GSTO2, PKP1, GABPB2, ENC1, CARD16, SPATA46, ADARB1, MALAT1, RETREG1, ACADM, TUBA1A, PMEPA1, RNF113A, ZNF678, POLG2, FAM81B, RPL13AP20, HES1, YWHAZ, EEIG1,
TCIM, DAPK3, THNSL1, CHST3, PCDHGB5, PPP6R3, KBTBD6, LAPTM4A, HPS5, CCT5, SOD3, CHAC1, TBPL1, NPB, PTK2B, RAB39B, SRA1, SLC26A9, TAF1D, SPATC1L, GJC1, LINC00161, HSP90AB1, CUEDC1, PRR15,
EIF4E, SFR1, F3, KDM4B, WDR1, SPSB1, KLF3, SMIM3, TMEM140, SNORA60, RBM24, LOC286238, ORMDL3, LGI1, LINC00324, JMJD6, IL6, LOC653653, ADCY3, CRHBP, RGS1, MYNN, ARHGAP23, LMNA, H2AC6,
SLC35A4, GAR1, LGTN, UTP3, AGBL5, SQSTM1, BBS5, ENTPD6, UBASH3B, LGSN, VXN, ATP1B4, MTPN, SNAP25, PTRH2, GARS1, BLK, GTF2H4, PI4KB, APLF, TGFB2, CFLAR, PIP4P1, MDC1, FLJ41941,
FLJ45079, BHLHE40, TMED5, TIPARP, NEK8, HSPBAP1, LRSAM1, RAB5B, NFKBIL1, ESR2, LOC100272217, SORBS2, NUAK1, STAG3L1, DYNLT3, SLC25A44, CH25H, NUAK2, PRECSIT, MED28, RAD23B, COPS5, PITHD1, HKDC1, MT2A,
COMMD9, MTMR4, CCN5, HCFC1R1, MED18, CCDC107, CIBAR1, TRUB2, TRNP1, H2BC13, YIF1B, GTF2IRD2P1, APEX1, ENO1, MYO18A, BORCS6, PERP, H4C1, S100PBP, GLA, TMEM40, OTUD7B, MTX3, MDGA1, EDN1,
PSME3, KYNU, PLAAT3, MTMR11, MATR3, LINC00339, SH3PXD2B, COMT, CPA4, DPM3, SNORA4, SNAR-G1, GTF2H2C_2, GLRX5, OSGEP, ATP6V0A1, SOCS2, FAM43A, RPS16, PLA2G2E, IQSEC2, SEC23B, JUN, CLDN16, ANXA3,
SUSD6, CEP63, IKBKG, EFHC1, CSNK1D, LMCD1, REG4, PRUNE1, DNAAF19, FAM225B, SPAG8, SNRPC, SNAI2, ODAPH, SART3, SNORD114-17, LINC00111, CMTM1, SSBP1, SWI5, TSPAN14, GIMAP5, FOSL2, RGMB, ZNF182,
PUM3, MINDY1, XBP1, TSG101, SCARNA2, ID3, DCBLD2, FAXDC2, MDM4, SNORA63, SLC35G2, ANKK1, USP51, LIPH, HMGB2, SMC3, WHR1, PFKFB3, CHTOP, TPD52L2, IFT20, CDC6, PRNP, CUL4A, INTS9,
SUPT7L, AJUBA, TSC22D3, MLH3, NME1-NME2, POC1A, KLF6, THAP7, METTL17, GLIPR1L2, LARP6, FAM53C, ITGB3, ISCA1, TNFAIP1, TMEM120B, CCDC9B, PCDHGC3, CD55, MYH9, HSPA6, PLPBP, ZNHIT2, ADRA1B, RPL22L1,
TCEANC, H2AC8, DCUN1D3, RAB9A, TENT5A, ABCF1, PDPN, CARS1, GLIPR1, TACC2, UBE2C, MIR125B2, SPMIP3, PRND, PLEKHF1, HM13, EGOT, RHOQ, LSMEM1, MARS1, RHOBTB1, RPL19P12, PCDHGA2, VPS37B, H2AC21,
H2BC3, SNORA71E, E2F1, PLTP, DDB2, YWHAG, ZFP69B, PRMT5, PDE4B, MIDN, TMEM100, QTRT2, WNT2B, NEIL3, SOX2, LOC100289511, ZC3H10, RABL2A, PRDX1, RPL23AP82, NPIPB3, LOC100289361, TNC, SBDS, SYAP1,
CHD2, MLH1, DNAJC19, CIP2A, UBB, DNAJB1, CD247, PCSK1, IL6ST, GZF1, HMGN4, ADM, COPZ2, RUMY4, SNAR-A10, LRATD2, TMEM171, SNIP1, CTTNBP2NL, CYB5R3, GDA, GTSF1L, PRPF4, ACTN1, MAMDC4,
RFX2, PCDHGA3, H2AZ2, ARL1, EIF3I, RAD51D, TMEM234, YIPF1, CBX5, ANAPC13, ITGA5, CIRBP-AS1, COL4A2, CDC42EP1, SNORA65, SH3GLB1, NECAP1, RCAN2, ABITRAM, MCFD2, USP53, CCDC174, KIF23, PCBP2, SEC14L1,
GPR150, SNX5, GTPBP2, GABRR2, SNHG4, PARD6B, EMP1, ESM1, BBIP1, PLK3, ZNF669, NID1, TXNRD1, MYBL1, ZNF337, PCDHGA1, CASZ1, TNFRSF1A, VWF, HSD17B7, LTA4H, C19orf73, DPP9, NUDT16, TP53BP1,
SLC7A11, SLC7A5P1, VTRNA1-2, BCL10, CKS1B, H3C2, GLUD1, MIR1915HG, GLRX, PJA2, KIF1B, NEURL2, GBA1LP, PLEKHH2, ELK3, CYB5R2, MED29, S100A6, ZNF571, CLDN4, C10orf90, HCG11, FOSL1, RIBC1, NDUFS7,
LIN52, POLG, ZNF407, SLC30A5, LPXN, LINC01816, POLR2J2, TEX9, STON2, EMP3, TFPI2, AURKA, SMIM21, COQ10B, PFKFB2, TRIM7, MIR4453HG, GPX4, UBASH3A, MRPS15, RTN4, IGFBP3, SNAR-B2, RAB31, IFI16,
SECISBP2, TMUB2, TMBIM6, SNAR-A3, TMEM45B, CDKN1A, SDC4, COX6C, ARMCX1, PLA1A, ATP5MC1, MTRNR2L3, DEPP1, NEDD4L, ATP6V1G2, RDH5, NCEH1, SNRPG, BAG3, SAMD10, ACTN4, MAFK, SYNJ2, SP2, SLC25A51,
ATP6V0D2, TMEM217, GGNBP1, PFN2, RHBDD2, CAST, SLC28A1, CDC42SE1, UCN2, GLIPR2, NDUFA5, NFE2L2, NFE2L1, OASL, CCL3, VLDLR, STAG3L2, RGS12, KLRD1, USP1, NAT10, PSG9, IL31RA, TM4SF1, FTSJ1,
IRS2, BPESC1, DAXX, TRAF1, AGPAT4, ISG20, VEZF1, SNORA84, SNX18, SNORA37, SNAR-C1, SH3BP5, ACSL1, SDSL, PGD, H4C11, ZNF566, SDCBP2, GPR84, WT1, SKIC2, CCR10, ABCA15P, ADGRG6, ARL13A,
KPNA7, ATG3, DHRS12, ITGA6, LGALS4, DUSP1, CUTA, ANKRD10, RPL21P44, IL7R, ANKUB1, CLIC4, SRP19, MRFAP1, NMNAT3, LARP7, EML5, TMEM154, YPEL5, NR4A3, LIMS3, ACKR4, LSG1, LOC256880, TGFBR2,
ASB5, LEMD2, CD63, WASHC5, HOXB9, PSMA3, SH3BP4, FLJ43681, BRCA1, MCTS2, FHL2, DPT, BAZ1A, MMP1, TRIM55, STAT3, GBA2, MIR128-1, HMGCS1, TBC1D8, FAM27C, ACTRT3, RPS29, CTXN3, ZNF608,
TINAGL1, HES7, LRRC2, XPO6, JKAMP, UBAP2L, BCL2L1, SLC16A12, PRDX6, PALM2AKAP2, KBTBD7, OR9A2, WBP4, TADA3, MRPL55, IRF2, CAV1, KIAA0040, MAN1B1, DHRS9, POMZP3, CFAP418, SNAR-C5, CNOT12, PCDHGA8,
GPX3, PDCD4, SNAR-A9, STX1A, TMEM71, CREBZF, UCHL1, URM1, CCDC59, GAL3ST4, C12orf76, ERICH4, TAF11, C18orf32, CEMIP2, USP11, ZFP36L1, RFFL, GIP, DNAH2, AMPD2, ACCS, SEPSECS, UBE2B, PMS2P2,
RTL8B, RPS10, AP4M1, PRKAB2, GADD45A, BRMS1, PSG4, CHST7, FAM86DP, EML2, PLIN3, CCSER2, PA2G4, COA6, ENTPD7, NBR2, FCRLA, PSMB2, BSDC1, CS, ALDH6A1, ANKRD11, LGALS8, PGM5P2, C4orf51,
MAK, ESRRA, ZNF184, SAP18, PCDHGB2, CDC42EP3, PLOD2, ATP6V1B2, KLHDC8A, H2BC7, ERGIC1, BIRC2, FOLR3, NFIL3, SNORD114-23, MAD2L1BP, LOC152225, WASF2, NCBP1, DUSP7, ZNF540, CDCA4, ZNF460, IQGAP1, SCARNA17,
EIF4EBP1, SGMS2, GON4L, SSH1, EFCAB11, LOC650293, RIPOR3, CCDC159, NABP1, RRS1, CITED2, CLDN12, RRM2B, RHCG, HYAL3, KRT17, PRR3, TSEN15, MFAP5, CPA2, RSRC2, CMTM7, DTWD1, LOC100134868, PTCD2,
LINC00184, LINC03042, C1orf116, ADGRG1, PCDHGA6, IFNA2, CCDC47, PARP2, CSRNP1, SNORD114-24, ST3GAL1, HNRNPH2, CBLC, SLC34A2, FAM131A, PAX8, MIR548I1, ARL5C, PCDHGC5, CEBPE, STEAP3, LEPROT, MMP28, DAGLB, RNF217-AS1,
BAG1, ZNF613, SPACA5, CACYBP, C10orf55, SHC4, UBE2O, PCDH18, ECSIT, HTR1D, PPP1R15B, PAF1, NR1D1, KCNK15, PRCD, CARD19, SLC27A1, LIMS3-LOC440895, ACOT2, TINF2, MAP4, KLF5, SURF4, MAP2K3, GRK5,
RPL23AP32, DFFA, NRP2, SMARCAD1, SERINC3, DSN1, SUN1, DCTPP1, HAS2-AS1, PAFAH2, ITGA3, KICS2, KLRC3, TAS2R7, LOC401242, TRIB3, RNU6ATAC, CAVIN4, C22orf31, SLC35E2A, FAM13A, KLHL21, INGX, ZNF436-AS1, CEP120,
POPDC2, CD34, LY96, TPM4, KIAA1586, CRLF2, ABHD2, H2AC17, AMOTL1, PCDHGA10, SP1, TTL, UBALD2, OSTCP1, GABARAP, ABT1, C5orf46, HTATIP2, NEU1, LINC00239, DHRS3, TRPV4, ALG2, MYOF, SNORD114-30,
TEN1, TIPRL, LAYN, CFAP144, SMAD1, PTS, DIO1, ZNF367, BEX1, LOC100133920, LINC00052, HMBOX1, SPATA12, FGFBP3, SELPLG, COX7A2, IFRD1, SHMT2, LNX1, PLAU, TUBA1C, AMPD3, TRIM32, MANBAL, PPP1R11,
HOATZ, HNRNPH1, THEMIS2, UBC, ING3, MICA, AP3D1, SLC6A6, DAPK2, SF3B5, SLC7A7, METTL26, REXO1L2P, MX1, ID1, BLOC1S1, CNOT2, AARS1, FAM86B2, PURB, BCL6, KLHL4, ANKRD53, HSPA9, GPRC5A,
ACIN1, SNHG8, IGBP1, GLO1, STAT5B, NARS1, TMEM14B, MRPS18C, LINC01554, SLC9A1, CHLSN, EXOSC9, LINC01011, ZP3, DUSP6, GXYLT2, DDR1, TSPYL4, ACSM6, OSM, PFKP, STX12, TRA2B, TMC7, GTPBP1,
STRA6, H2AC11, CLMP, SOX21, SNAR-A14, H2AZ1, TNFRSF8, ASB2, VPS26C, STMP1, C4orf46, H2BC8, EIF2S3, GADD45B, SLC16A4, CREB3, ABLIM1, HNRNPA1, EPM2AIP1, TBCC, ETS1, CPA5, ANGPTL2, CDH17, PMFBP1,
TXNRD2, AP2B1, IL24, CAND1, DAD1, COLGALT2, SHCBP1L, RCC2, SCNN1A, ZNF774, QPCT, SNAR-A7, ATP2B4, POM121C, ZNF410, POM121, SERP1, SLC31A1, TMEM259, H1-1, GNG5, SRRD, TRMT10B, LEFTY2, BBC3,
TNFRSF12A, POLR3GL, HLA-DOB, CSF1R, SYT11, IL2, ANXA1, USP36, LOC100271832, AMZ2P1, VSX1, LRRTM2, PCDHGA5, RANBP6, RUMY1, GSN, C6orf62, MTCP1, TRMT44, EIF4A2, PAX6, RASA4, LIMK1, BCL9, FABP5,
BRD2, IL6R, SNHG20, NT5E, CEP20, CDK16, MORF4L2, GTF2IRD2, RNF141, SPATA31G1, VAV2, MIR942, GPANK1, CDC25B, TRIM47, ESYT1, EVI2B, PCDHGB6, HK1, GBP1, CASP9, KDM3A, IRGM, HOPX, HEXIM1,
ESRG, SPANXD, MTRF1L, TRIM38, SLF2, MCM7, ETS2, LAMA5, SPATA2, AFTPH, PAK1IP1, LINC00475, EPHA2, PXN, APBB3, SBNO2, ARNT, SLC19A2, RTP3, MGAT5B, SYNPO, PCDHGC4, MTCL2, FAM110A, CLDN6,
NSD3, COPB2, SDR16C5, H4C4, GOLGA2, HBP1, LYRM1, ZNF575, AHI1, SNX21, LYSMD3, TRIM41, EID1, DYRK3, CDV3, EIF4EBP3, ADISSP, PSMD2, PER1, PDLIM1, S100A13, FAM193B, ZSCAN26, STARD5, RBBP5,
LY6K, KLHL41, CDKN2A, OTUD6B, PHPT1, TNRC6B, GTF2IRD1, CHP1, SIAH1, PLEKHM2, NIBAN2, DOLK, TCEA3, MSMO1, KNSTRN, AP2M1, DUSP4, TRIM16L, PRTFDC1, EIF1, MRTFA, SRPX2, SLC10A6, PTHLH, DCAF4,
KCNJ16, PSMD3, RNF139, PHF1, STAMBP, MTERF1, MED16, NXT1, DCUN1D2, GBP5, CDKN1B, CA6, ALDH3B1, PMAIP1, TOM1L2, PCGF2, ERGIC2, SIPA1L3, JMJD1C, TXNDC12, KDM6B, CD2BP2, ZNF688, PCDH7, XAF1,
TTYH3, EPS15L1, SMAD3, MMP10, NXPE1, CARD10, SH3RF3, NF2, PXDN, SLN, HNRNPH3, SRSF12, ARF4, MYL6B, CDK11B, ZBED2, UQCRQ, PPP1R12B, DUSP14, TLR1, ATF3, CATSPERD, ACOT7, CFAP97D1, ASXL1,
GCHFR, MIR554, LYRM7, S100A16, PLEKHH3, PCDHGA4, TUFT1, MYO7A, LRRC8A, SCARB1, LINC02872, ACTBL2, EEPD1, WSB2, GBA1, NOCT, L3HYPDH, ZCCHC14, DYNLT4, RCAN1, SH2D5, AGO2, LOC730668, TRIB2, MARF1,
CD151, PPP2CA, PTPA, RNU4ATAC, WBP2, ANKRD40, TNFRSF19, PPP1R3G, ZMIZ1, YARS1, TXN2, EFNA1, LZTFL1, RNU11, MSH5, TMEM184B, TIMM44, APMAP, HSPA14, TNIP1, ITPRIP, DYNC1H1, VGLL4, SNAR-C4, CSF3R,
BCL2L13, LOC100128076, RPS14, H3C13, WARS1, KSR1, RPL23A, DENND3, RARB, PHACTR4, SLC7A5, FMC1, VPS35L, RPL19, HIRIP3, NDUFS8, PNPLA8, EIF2S2, DLEU1, WDR88, H2AC19, UPP1, SIAH2, PILRB, FKBP9P1,
FTCD, SKIC8, DHFR2, ZNF815P, MIR21, ALKBH3, NAA50, MIMS2, SRSF10, EXOSC3, KNL1, NINJ1, CHRNA4, PGAP2, THOC6, SPHK1, ENDOD1, HIPK1, SMARCAL1, EGR1, SPTBN4, H2BC21, DLX4, UBE2Q2P1, TUBB2B,
ETFDH, MELTF, MIDEAS, TRMO, PPP3CA-DT, FHL1, PIGT, BCAN, IRF2BP2, PIK3R4, MTR, S100A2, NIT1, ASAP2, IL34, ZC3H4, TBC1D17, CCDC121, RGS4, CCN1, RASSF5, DKK3, RMRP, THRAP3, RASAL2,
ARL6IP5, SMC1A, PCDH10, ZBED5, C9orf78, HEG1, PCDHGA7, PDC, PDGFRB, ZCCHC3, LLPH, SNX19, H4C2, DST, DTNA, UTS2B, ASAP1-IT1, GPATCH1, VPS45, NUP98, NDUFC1, SHF, C15orf62, ABCB5, CCNI,
KCNJ2, RPSAP9, TNS4, PSMB3, MBLAC1, LOC100126784, SESN2, IGSF9, CKAP4, GNG7, ALOXE3, STKLD1, CCL2, NAA38, ARRDC3, AK3, PRMT6, HSPB1, HROB, FLOT1, H3C12, SSC5D, PRR5L, AQP7P3, PTPN3,
VIM, KRT8, ZNF808, RHOC, NR1D2, NUMA1, AP3M2, TM7SF2, LDHA, ADORA2B, SNORD95, SH3BGR, OR13C2, SLC25A18, RACK1, LYSMD1, DAAM1, SCNM1, MON1A, SLC33A1, DDAH2, ANKFY1, AVPI1, AP5S1, RPL32,
S100A4, NSRP1, IGSF10, LPAR6, LRRC8C-DT, LETM2, ZBTB22, C14orf119, UBE2H, SYNGAP1, SCAND3, RPS21, ACOX1, BTBD19, CCL26, CTC1, P2RX7, MRPS18B, MFHAS1, CDKN2AIP, SYT12, GADD45G, PPM1D, DDX47, FAM106C,
TNFAIP8, CNOT1, SPRY2, GTF2H2C, SNAR-A11, OXSM, LFNG, AP4S1, EMBP1, ABHD16B, HIGD2A, GTF2IRD2B, IGFBP6, TGM2, ZNF655, ARHGAP17, FCGR1BP, CLU, GCK, RS1, ARL6IP6, MXRA7, PLEKHG4, CDC25A, DNTTIP1,
ADIPOQ, NCDN, NCOR2, TIMM22, SLC25A25, MBOAT4, OSGIN2, NUP107, GFPT2, ADAMTS4, BUD31, DUSP5P1, DNAJC16, PKM, CYTOR, SAT1, GAST, CEBPB, RPL3, PI4K2A, POLR1F, BYSL, PCIF1, TDP2, TAF13,
HECTD2, ST6GALNAC4, PRNT, ZBTB11, CLIP4, LOC647323, SH3PXD2A, LOC153684, CDC5L, SNAR-A12, TLR6, ZBED3, DRC10, SKA1, NIPAL3, ITGA7, NPR2, ERRFI1, RSL24D1, ANXA2, RPL41, ZBTB5, RIPK4, LOC440028, ANKRD2,
NFX1, PRICKLE2, GPX1, NBR1, MAP7D3, TBL1X, CFL2, FUBP1, DDX42, JAG1, TIAM2, TPM2, BFSP1, TWIST1, AHCY, H2BP1, RASSF1, ITGA2, PLXND1, B3GALNT2, SYT2, ZCCHC9, MGME1, UBA1, HRH1,
CLIC1, POLI, PRCC, SEMA3B, INPP5E, GGA3, RUNX1, TIA1, RAB22A, RRAS, EIF3F, SMIM29, EIF1B, MYL6, NDUFS5, RAB30, CDK4, RRP8, TBC1D25, OCLN, TNFRSF9, TAF12, BTD, GEMIN8P4, CCNP,
SMPD1, FIGNL1, CTNND1, TMEM80, NME1, NTMT2, TRIB1, C2, CDK5RAP3, ZFP37, FAM138C, ABL2, EXOSC4, ATG13, HEATR6, MUC1, PC, ABCG1, DEAF1, C9orf72, SOX3, LOC91450, IDS, ZNF335, SLC7A5P2,
RPL21, STK40, GPN1, MGAT1, LINC01600, PLRG1, DNAI1, C6orf132, MIR155, LOC613037, NUF2, MYC, ETF1, TMX4, FLNB, ZNF22, LOH12CR2, MYLK, ILK, DIRAS3, FBXO32, ZNF155, PNPO, BCAS2, DPYSL2,
CARHSP1, PHC2, ZC3H12A, PSMB4, GTF2H1, PHLDA1, TTPAL, C1orf159, AOC2, PPTC7, SUSD4, EDEM2, ZNF775, ENAH, LOC439994, POLE3, IL4, TM2D2, CKMT2, SNX11, SNX29P2, JPH2, TRIP6, PPP2R5B, RPS6KB2,
PTP4A1, CD109, FAM27B, RNF182, NOL6, INTS14, ORC1, SPP1, CAPN2, GSTA4, AJM1, IRAK2, ZNF839, ZNF217

Gene set: ATF3-23680149-GBM1-GSC-HUMAN
Study: PMID:23680149
